Organism: Homo sapiens
Source: Enrichr library Achilles fitness
Set type: genes whose shRNA knockdown changes the fitness of a cancer cell line more than in other lines
Resource: http://www.broadinstitute.org/achilles

Fitness increased (199):
ACACA, ACSL3, ACTN4, ADAM29, ADGRE1, ADGRE3, AGAP6, AGAP7P, AGO2, AMY2B, ANTXR2, ARF5, ART5, ATP1A1, ATP1B1, ATP8B1, BATF, BIRC8, CALML3, CASP5, CBLB, CCL21, CCL7, CD96, CDC14C,
CLIP1, CLNK, CNNM4, CPA4, CPN1, CTRL, CYP17A1, DAG1, DCLRE1C, DDHD2, DEGS2, DLX1, DLX3, DOP1A, DYNLL1, EBF1, ECI2, EDA, EIF2AK1, EIF6, ELP4, EPCAM, EPS15, EPS8, ESRRA,
FBXO9, FBXW4P1, FCGR2C, FKBP9, FN3K, FZD3, GLUL, GNAI2, GOLGA4, GPR31, GTF2IRD1, H4C16, HMSD, HNF4G, HNRNPH2, HNRNPH3, HNRNPLL, HOXC8, HRG, HSD17B12, HSDL2, HSPA9, IDH2, IKZF2, IL25,
IRF2BPL, ITGB3BP, KIR2DL5A, KIR2DL5B, KITLG, KRT12, LEP, LILRA3, MAPK13, MBOAT7, MCTS1, MEF2A, MERTK, METRN, MOB3A, MS4A4A, MTM1, MXD3, NAT10, NAV3, NDST1, NOP16, NR2F6, NRG1, NSD3,
NT5M, NTSR2, OGFOD2, OR1E1, OR2B2, OR51F2, OR56B1, PCSK9, PDE6G, PDE7B, PEBP4, PGP, PHOX2A, PIGK, PIK3R1, PLCD3, PLCZ1, POC1A, POLR3B, POLR3G, POU5F1, POU5F1B, PPA1, PPP1R10, PSIP1,
PSMB3, PSMD9, PSTPIP2, PTGES3, RAB21, RAB35, RAB5B, RANBP1, RARS2, RASGRP2, RCN2, RETSAT, RGS9, RHAG, RHCE, RHD, RNF138, RNF148, RNF34, RNPS1, RPL36A-HNRNPH2, RPP38, RSAD1, RWDD2A, SCN1A,
SCNN1G, SERPING1, SFXN2, SGPP2, SHLD2, SHLD2P1, SHLD2P3, SLC1A5, SLC25A12, SLC25A27, SLC30A7, SLC31A1, SLC7A1, SLCO4A1, SLIT2, SNRPE, SRP9, ST13P4, STEAP3, STRADA, STRN, SULT4A1, SUPT6H, SYNCRIP, TAF13,
TAS2R14, TAS2R5, TEX30, TGIF2, TIAM1, TLX1, TMPRSS11B, TP53, TP53BP1, TPM2, TRAF4, TRIM60, TSC1, TULP3, UGT1A4, USP40, VHLL, WEE1, WHR1, ZFP36L2, ZNF195, ZNF211, ZNF234, ZNF362

Fitness decreased (253):
ABHD13 ACLY ACO2 ADAM12 ADSL AFG3L2 AKAP9 ALDH9A1 ANKRD17 AP3D1 APAF1 ARCN1 ARPC1A ASH2L ATP5F1A ATP5MF-PTCD1 ATP5PD ATP5PO ATP6V1H ATRX AZIN1 BBS1 BCLAF1 BCS1L BIRC5
BIRC6 BRD4 CAPZB CBLL1 CCNA2 CCND1 CD8B CDC25B CDC37 CDC42 CDCA8 CHAF1A CHRNB2 CLNS1A COQ3 COX10 COX11 COX4I1 CSE1L CWC22 CYP2A6 DCT DDX17 DDX18 DDX46
DHPS DHX30 DLAT DLG5 DNAJA3 DNM1L DNM1P46 DNM2 EEF2 EFTUD2 EID2 EIF2B1 EIF2B2 EIF2B3 EIF2B4 EIF2B5 EIF2S2 EIF3F EIF5A EIF5AL1 ELAC2 ENAM EOMES EP300 EPB41
ERBB3 ERBIN EXOSC9 FAF2 FDPS FOXA1 FUBP1 G3BP2 GATAD2A GEMIN2 GPR143 GPS1 GUCY1A2 H2AC18 H2AC19 H2AC20 H2AC6 HAUS1 HCCS HIBCH HNRNPK HOXC13 HSD17B10 HSF1 HSPA8
HUWE1 IGBP1 IGBP1P1 IGF2BP1 IK IQGAP1 IREB2 ITGAV KAT2A KDM1A KDM2A KDM3B KRT3 KRT6A KRT6C LCN15 LOC731605 LSM2 LTK MAST2 MBD6 MCM2 MDM4 MED1 METAP2
MIB1 MRGPRF MRPL38 MRPS28 MTHFD2 MYBL1 MYH9 MYL12A MYL12B NDUFA10 NDUFA9 NDUFS1 NDUFS7 NDUFV1 NEB NLGN1 NRF1 NSMCE1 NUP205 NUP98 P3H1 PAPOLA PCBP1 PDPK1 PEX12
PHACTR1 PIK3CA PLA2G2A PMPCA PMPCB PNPT1 POM121 PPP1R12A PPP1R15B PPP1R2 PPP2R3A PRPF38B PSMA7 PSMB5 PSMB6 PSMC1 PSMC2 PSMC3 PSMC5 PSMD11 PSMD12 PSMD2 PSMD3 PSMD7 PSMD8
RAB10 RAB22A RAC1 RANBP2 RARRES1 RBBP4 RBM47 RFC1 RGL4 RHEB RIN2 ROCK1 RPA2 RPS25 RPS6 RUVBL1 SCAP SDHD SEPHS1 SF3A2 SF3B1 SF3B2 SFPQ SIAH3 SIRPA
SLC25A3 SLC37A1 SLC4A9 SMARCA5 SMARCB1 SMARCE1 SMC2 SMU1 SNRNP70 SNRPD1 SP1 SPDEF SRP19 SRPRA SRSF2 SRSF7 SSB SSRP1 SSTR1 ST3GAL5 SUMO2 SUPT16H SUZ12 TAP2 TBX3
TDRD9 TFRC THAP12 TOP2A TRAPPC8 TRIP12 TRPS1 TSG101 TUBG1 UBA1 UBC UBE2L3 UBE2R2 UBR5 UPF1 UQCRQ USP5 USP7 VPS29 ZC3H18 ZMIZ1 ZNF12 ZNF208 ZNF267 ZNF407
ZNF579 ZNF600 ZNF788P

Gene set: ZR7530-breast
